# myosin heavy chain binding

Organism: Canis lupus familiaris
Source: Gene Ontology annotations
Aspect: molecular function
Evidence codes: IBA biological aspect of ancestor; IEA electronic annotation

Binding to a heavy chain of a myosin complex.

Genes annotated directly (3):
- CORO1A (coronin 1A): enables, IEA
- MYBPC3 (myosin binding protein C3): enables, IEA
- NKD2 (NKD inhibitor of WNT signaling pathway 2): enables, IEA

Genes annotated directly: enables, IBA (6):
- A0A8I3N4K0
- MYL12B (myosin light chain 12B)
- A0A8I3NNA5
- A0A8I3P5X9
- A0A8I3Q9G4
- A0A8I3N433

Further genes annotated to more specific terms (3):
LIMCH1 CALML4 SPTBN5

Identifier: GO:0032036
Parent terms: is a myosin binding
Child terms with annotated genes: myosin head/neck binding (2); myosin tail binding (1); myosin II heavy chain binding (1)
